Organism: Rattus norvegicus
Source: Rat Genome Database disease ontology annotations
Evidence codes: ISO sequence orthology

Genes annotated directly (1):
- Maf (MAF bZIP transcription factor): ISO from ClinVar

Disease: ureterocele
A ureteral disease that is characterized_as a congenital anomaly in which the distal end of the ureter swells as it enters the bladder.
Identifier: DOID:4022
Synonyms: ureteroceles
Parent terms: is a ureteral disease
